RCOR2 (REST corepressor 2) (part 3 of 3)
Homo sapiens, GTRD 20.06

Method: at least one ChIP-seq meta-cluster of the factor in the promoter, -1000 to +100 bp from the transcription start site

Bound genes, continued:
ZNRF3 ZNRF3-AS1 ZP3 ZSCAN12 ZSCAN16 ZSCAN16-AS1 ZSCAN2 ZSCAN25 ZSWIM4 ZUP1 ZW10 ZZEF1
